GO term: protein-L-histidine N-pros-methyltransferase activity
Species: Rattus norvegicus
Database: Gene Ontology annotations
Description: Catalysis of the reaction: L-histidyl-[protein] + S-adenosyl-L-methionine = N(pros)-methyl-L-histidyl-[protein] + S-adenosyl-L-homocysteine.
Identifier: GO:0106370
Parent terms: is a N-methyltransferase activity; is a protein methyltransferase activity; is a S-adenosylmethionine-dependent methyltransferase activity
Aspect: molecular function
Evidence codes: IBA biological aspect of ancestor; IEA electronic annotation; ISO sequence orthology

Genes annotated directly (2):
- Carnmt1 (carnosine N-methyltransferase 1): enables, IEA; ISO
- Mettl9 (methyltransferase 9, His-X-His N1(pi)-histidine): enables, IEA; IBA; ISO
